Organism: Homo sapiens
Source: miEAA, miRTarBase mature

microRNAs (114):
- hsa-miR-4514
- hsa-miR-517-5p
- hsa-miR-99a-5p
- hsa-miR-30d-5p
- hsa-miR-107
- hsa-miR-4756-3p
- hsa-miR-19a-3p
- hsa-miR-320a-3p
- hsa-miR-324-5p
- hsa-miR-6893-5p
- hsa-miR-148b-3p
- hsa-miR-942-5p
- hsa-miR-615-3p
- hsa-miR-92a-3p
- hsa-miR-100-3p
- hsa-miR-4717-5p
- hsa-miR-194-5p
- hsa-miR-6165
- hsa-miR-6511a-5p
- hsa-miR-8075
- hsa-miR-151a-5p
- hsa-miR-20b-5p
- hsa-miR-6510-5p
- hsa-miR-519d-3p
- hsa-miR-4279
- hsa-miR-1-3p
- hsa-miR-4524b-3p
- hsa-miR-6734-5p
- hsa-let-7c-5p
- hsa-miR-93-3p
- hsa-miR-892b
- hsa-let-7i-5p
- hsa-miR-20a-5p
- hsa-miR-103a-3p
- hsa-miR-4779
- hsa-miR-484
- hsa-miR-628-3p
- hsa-miR-186-5p
- hsa-miR-149-5p
- hsa-miR-3166
- hsa-miR-17-5p
- hsa-miR-6511a-3p
- hsa-miR-106a-5p
- hsa-miR-769-3p
- hsa-miR-4692
- hsa-miR-185-5p
- hsa-miR-1251-5p
- hsa-miR-34b-5p
- hsa-miR-130b-3p
- hsa-miR-940
- hsa-miR-449c-5p
- hsa-miR-4632-5p
- hsa-miR-26a-5p
- hsa-miR-93-5p
- hsa-miR-326
- hsa-miR-3678-3p
- hsa-miR-378a-3p
- hsa-miR-4659a-3p
- hsa-miR-18a-3p
- hsa-let-7a-5p
- hsa-miR-330-3p
- hsa-miR-1910-3p
- hsa-miR-212-3p
- hsa-miR-455-3p
- hsa-miR-744-5p
- hsa-miR-423-3p
- hsa-miR-138-5p
- hsa-miR-19b-3p
- hsa-miR-4777-3p
- hsa-miR-25-3p
- hsa-miR-193b-3p
- hsa-miR-4436b-3p
- hsa-miR-2467-3p
- hsa-miR-6834-5p
- hsa-miR-6808-5p
- hsa-miR-219a-2-3p
- hsa-miR-31-5p
- hsa-miR-3616-3p
- hsa-miR-4684-5p
- hsa-miR-652-3p
- hsa-miR-503-5p
- hsa-miR-4690-5p
- hsa-miR-30c-5p
- hsa-miR-877-5p
- hsa-let-7d-5p
- hsa-miR-4721
- hsa-miR-1226-5p
- hsa-miR-3919
- hsa-miR-6879-5p
- hsa-miR-146b-5p
- hsa-miR-1324
- hsa-miR-877-3p
- hsa-miR-197-3p
- hsa-miR-29a-3p
- hsa-miR-218-5p
- hsa-miR-421
- hsa-miR-6875-3p
- hsa-miR-6735-5p
- hsa-miR-325
- hsa-miR-7843-5p
- hsa-miR-195-5p
- hsa-miR-4659b-3p
- hsa-miR-34a-5p
- hsa-miR-2682-5p
- hsa-miR-320c
- hsa-miR-6511b-3p
- hsa-miR-4266
- hsa-let-7f-5p
- hsa-miR-328-3p
- hsa-miR-4695-5p
- hsa-let-7e-5p
- hsa-miR-106b-5p
- hsa-let-7g-5p
- hsa-let-7b-5p

microRNA set: AGO1
